# gonadotropin hormone-releasing hormone activity

Organism: Homo sapiens
Source: Gene Ontology annotations
Aspect: molecular function
Evidence codes: IBA biological aspect of ancestor; IEA electronic annotation; TAS traceable author statement

The action characteristic of gonadotropin hormone-releasing hormone (GnRH), any of a family of decapeptide amide hormones that are released by the hypothalamus in response to neural and/or chemical stimuli. In at least mammals, upon receptor binding, GnRH causes the release of follicle-stimulating hormone (FSH) and luteinizing hormone (LH) by the anterior pituitary.

Genes annotated directly (2):
- GNRH2 (gonadotropin releasing hormone 2): enables, IBA
- GNRH1 (gonadotropin releasing hormone 1): enables, TAS PMID:10832105; IEA; IBA

Identifier: GO:0005183
Synonyms: GnRH activity; gonadotrophin hormone-releasing hormone activity; LH/FSH-RF; LHRH activity; luteinizing hormone-releasing factor activity; luteinizing hormone-releasing hormone activity
Parent terms: is a hormone activity
